ZNF835 (zinc finger protein 835)
Homo sapiens, ChEA3 tissue library, upper GI

Content: genes co-expressed with the factor in samples of this tissue

Co-expressed genes (300):
RPL23AP12, CST8, RP11-293G6__B.8, GS1-541M1.2, AFG3L2P1, RPS3AP33, AC062022.1, ZNRF2P1, AC018463.4, GPX1P2, RFPL2, RP11-309P22.1, HSP90AB6P, PP2D1, GRAP2, CTD-2301A4.3, ZNF169, LRRC66, AC092610.12, RASGEF1C, AC254952.1, NIPSNAP3B, PLIN5, HDAC1P2, RPL35P4,
RP11-458I7.1, ZNF285, AC243734.1, FLT3, GLT1D1, APOBEC3D, LIN52, GGNBP1, LHX5, R3HDM2P2, HERC2P8, HERC2P5, KCTD8, NR1H3, RPL5P15, ZSCAN9, SNX29P1, RGS6, OR10AE1P, RGPD5, BBIP1, MED19, TCAF2, PCDHA4, GLRA1,
KB-1980E6.2, CDK4P1, RPP14, ZNF37BP, AC083899.1, LRRIQ3, KYNU, FAM151B, ZNF527, GPR63, C15orf40, ZNF603P, U47924.6, ACVR2B, WNT2, ZNF556, CLN5, BRINP1, P2RX5-TAX1BP3, CEP97, DMRTC1B, SPATA6L, FIS1, ATP9B, SLIT2,
TSPAN5, RP4-673D20.3, SAG, KCNE4, MTND2P32, SPOP, LPIN1, OLA1P3, SRD5A1, RP1-140K8.2, MTRF1LP1, RP11-348H3.2, CCDC169, FYB2, RP11-566K19.12, CHCHD2P3, GPR137C, TUBBP9, SLC35F4, SYCP2, DUSP19, MCF2L2, NEU1, GDPD1, KLHDC8A,
SYCE1L, GOSR1, CA5A, OPRD1, NPIPB6, DMRTC1, TRIM60P19, RAB21, FBXO15, ATP5MG, PARP15, TTC7B, TPTE2P1, FAM228B, RP11-1029F8.1, TSHZ2, RAD9B, SLC25A33, CFAP69, DDTL, ACP1, MTND1P15, RPL5P7, ZNF8, GARIN5A,
RP11-366M4.17, RASSF6, AP002962.1, CPAMD8, SERF2, NDUFA11, HINFP, PIPOX, SLC35D4, OR7D2, IGHVII-30-43, SREK1IP1, ZNF684, STPG1, NFAM1, CCT4P2, TLCD5, ADAMTSL3, SLC1A6, SPTLC3, LRRC75A, C2CD3, SEC11A, SLC25A19, SIAH3,
ACBD7, IAH1, TMEM212, FCRL5, CASP9, MOSPD2, CSTPP1, NXPE3, OST4, NMB, RPS2P35, MTRFR, PDE6B, FTLP6, GYG2P1, COX17, DCAF16, TSPAN31, CATSPER2, GTF2A2, HMGN1, CDH13, C2orf68, MICU3, SCNM1,
MSH5-SAPCD1, MGAT4C, LPAL2, ZNF28, AMD1P3, MYO15A, CDKN2D, LSM6, TTC33, RP11-15B17.2, CWC22, SEC31B, EIF4E, CEP43, NCK1, GBP4, MACIR, MTG1, ATP10B, ATP1A4, HELB, ADPRM, RPS15A, HLA-DQA1, EEF1AKMT3,
MROH9, ABCC9, ZNF766, CFAP54, RP11-266L9.1, CIITA, AOX2P, GPALPP1, SLC35E3, FAM228A, CLEC2B, AICDA, CCDC122, SHISA9, SRP72P2, NDUFB5P1, FABP3, SLC26A8, ZNF568, GEMIN6, LRSAM1, FAM133B, CCL28, RP3-393P12.1, CGREF1,
SRPK3, ZNF280D, ADAMTS4, ZNF546, ZFP1, NFIB, FSIP2, CRX, USHBP1, ZNF702P, RP11-315D16.2, TMEM91, L2HGDH, RPL23AP29, PDZRN4, ORC6, ASB8, GNG3, ARHGAP15, WDPCP, RP11-864G5.1, TMEM256, TTC31, INO80C, KPNA5,
RP11-749H20.3, TPGS2, SPP2, AC098828.3, RPL35P9, TAC1, DOK5, TIMM22, RPL7P24, BTBD8, ZBTB8B, DCT, PRR27, S100G, NOPCHAP1, SERPINA10, HCFC2, HMGN1P10, RIIAD1, FHL3, CLIC1P1, MAB21L3, COG1, NARF, DPY19L2P3,
ZBTB8A, SELENOK, RPL21P112, PHACTR1, METTL21A, CYB5R5, PES1P2, C5AR2, IHO1, ELMOD1, HTN1, ASB18, BST1, ATP5IF1, AC129778.2, HOXA5, ING1, RAD51D, CLLU1, TRIM69, ACVR2A, COA8, WDR83OS, LRRC43, REL
